PRKCI (Homo sapiens): relations recorded in curated interaction databases

PRKCI interacts with ABHD10 (IntAct/BioGRID) [PMID 31980649]; ACACA (BioGRID) [PMID 35831314]; ACBD3 (BioGRID) [PMID 35831314]; ACTN4 (BioGRID) [PMID 35831314]; ADAP1 (BioGRID/HPRD) [PMID 12893243]; ADRM1 (BioGRID) [PMID 35831314]; ALDH3A2 (IntAct/BioGRID) [PMID 31980649]; AMOT (IntAct/BioGRID) [PMID 24255178]; ANXA1 (HPRD) [PMID 2457390]; APP (BioGRID) [PMID 21832049]; ARFGEF1 (BioGRID) [PMID 35831314]; ARHGAP17 (BioGRID) [PMID 16678097]; ARHGEF16 (IntAct/BioGRID) [PMID 28514442]; ASPH (IntAct/BioGRID) [PMID 31980649]; B3GAT1 (BioGRID) [PMID 34079125]; BAD (BioGRID) [PMID 15705582]; BAG2 (IntAct/BioGRID) [PMID 31980649]; BAIAP2 (HPRD) [PMID 14676191]; BIRC6 (BioGRID) [PMID 35831314]; BRD7 (BioGRID) [PMID 30940648]; BRIX1 (IntAct/BioGRID) [PMID 31980649]; BZW1 (BioGRID) [PMID 35831314]; C1QBP (IntAct/BioGRID) [PMID 31980649]; C2CD4A (BioGRID) [PMID 33961781]; CALCOCO2 (BioGRID) [PMID 33545068].
PRKCI interacts with CAMSAP3 (IntAct/BioGRID) [PMID 31980649]; CASK (BioGRID) [PMID 30217970]; CASP8 (IntAct/BioGRID) [PMID 21988832]; CAV1 (BioGRID) [PMID 34079125]; CCNF (BioGRID) [PMID 36114006]; CCNT1 (BioGRID) [PMID 19208825]; CD44 (IntAct/BioGRID) [PMID 28514442, 31980649, 33961781]; CDC37 (IntAct/BioGRID) [PMID 14676191, 31980649]; CDC42 (IntAct/BioGRID/HPRD) [PMID 10934474, 11260256, 14676191, 26496610, 31871319]; CDK7 (BioGRID) [PMID 21315177]; CEP135 (IntAct/BioGRID) [PMID 26638075]; CFTR (IntAct) [PMID 36012204]; CHD4 (BioGRID) [PMID 35831314]; CHUK (BioGRID/HPRD) [PMID 10022904, 10848576]; CNOT9 (BioGRID) [PMID 29395067]; CPSF6 (BioGRID) [PMID 35831314]; CPT1A (IntAct/BioGRID) [PMID 31980649]; CRX (BioGRID) [PMID 23718855]; CSNK2A1 (IntAct/BioGRID) [PMID 31980649]; CSNK2A3 (IntAct/BioGRID) [PMID 31980649]; CSNK2B (IntAct/BioGRID) [PMID 31980649]; CTBP1 (BioGRID) [PMID 30217970]; CUL3 (BioGRID) [PMID 35563538]; CYFIP1 (HPRD) [PMID 14676191]; CYFIP2 (HPRD) [PMID 14676191].
PRKCI interacts with DAP3 (IntAct/BioGRID) [PMID 31980649]; DCAF7 (IntAct/BioGRID) [PMID 27173435]; DCTN2 (BioGRID) [PMID 35831314]; DDRGK1 (BioGRID) [PMID 32807901]; DDX10 (IntAct/BioGRID) [PMID 31980649]; DDX23 (BioGRID) [PMID 35831314]; DHCR7 (IntAct/BioGRID) [PMID 31980649]; DHX38 (IntAct/BioGRID) [PMID 31980649]; DNAJA1 (IntAct/BioGRID) [PMID 31980649]; DNAJA2 (IntAct/BioGRID) [PMID 31980649]; DNAJC5 (BioGRID) [PMID 33957083]; DOCK7 (HPRD) [PMID 14676191]; DPM1 (IntAct/BioGRID) [PMID 31980649]; DPP4 (BioGRID) [PMID 34709727]; DUSP1 (BioGRID) [PMID 10022904]; EDDM3B (BioGRID) [PMID 33961781]; EGFR (IntAct/BioGRID) [PMID 35384245]; EIF4ENIF1 (IntAct/BioGRID) [PMID 26496610]; EIF4G1 (BioGRID) [PMID 35831314]; ELAVL1 (BioGRID) [PMID 19322201]; ELF3 (IntAct) [PMID 26977885]; EPHA5 (IntAct/BioGRID) [PMID 35384245]; EPHA7 (IntAct/BioGRID) [PMID 35384245]; ERBIN (IntAct/BioGRID) [PMID 31980649]; ESR2 (BioGRID) [PMID 29509190].
PRKCI interacts with FABP4 (IntAct/BioGRID) [PMID 21900206]; FARP2 (IntAct/BioGRID) [PMID 28514442, 33961781]; FBL (IntAct/BioGRID) [PMID 31980649]; FCGR3A (BioGRID) [PMID 23024279]; FGB (IntAct/BioGRID) [PMID 28514442, 33961781]; FLII (BioGRID) [PMID 35831314]; FRS2 (BioGRID/HPRD) [PMID 10383403]; FRS3 (BIND/HPRD) [PMID 10383403]; FYN (IntAct/BioGRID) [PMID 28514442, 33961781]; FZR1 (BioGRID) [PMID 33306668]; GAB1 (BioGRID) [PMID 22883624]; GABARAP (IntAct) [PMID 20562859]; GABARAPL1 (IntAct/BioGRID) [PMID 20562859]; GABARAPL2 (IntAct/BioGRID) [PMID 20562859]; GAPDH (BioGRID/HPRD) [PMID 11724794]; GJD3 (BioGRID) [PMID 34079125]; GLI1 (IntAct/DIP/BioGRID) [PMID 23446420, 30389910]; GNB1 (BioGRID) [PMID 35831314]; GNLY (BioGRID) [PMID 33961781]; GNS (BioGRID) [PMID 35831314]; GOLGA4 (BioGRID) [PMID 35831314]; GPR156 (IntAct/BioGRID) [PMID 28514442, 33961781]; GREM2 (BioGRID) [PMID 33961781]; GSPT1 (BioGRID) [PMID 35831314]; GTF3C5 (IntAct/BioGRID) [PMID 31980649].
PRKCI interacts with HNRNPCL2 (BioGRID) [PMID 33961781]; HNRNPL (BioGRID) [PMID 28611215]; HRAS (BioGRID/HPRD) [PMID 10848576, 30442766]; HSP90AA1 (IntAct/BioGRID) [PMID 14676191, 22939624]; HSP90AB1 (IntAct) [PMID 22939624]; HSPA1A (BioGRID) [PMID 31980649]; HSPA1B (BioGRID) [PMID 31980649]; HSPA6 (IntAct/BioGRID) [PMID 31980649]; HSPA7 (IntAct/BioGRID) [PMID 31980649]; HSPA8 (IntAct/BioGRID) [PMID 31980649, 35831314]; HSPA9 (BioGRID) [PMID 35831314]; HSPB1 (IntAct/BioGRID) [PMID 31980649]; HSPH1 (BioGRID) [PMID 35831314]; HUWE1 (IntAct/BioGRID) [PMID 31980649]; IKBKB (BioGRID) [PMID 10022904]; IKBKG (IntAct/BioGRID) [PMID 21988832]; IL17F (BioGRID) [PMID 33961781]; IL1RAP (IntAct/BioGRID) [PMID 21988832]; IL7R (BioGRID) [PMID 33961781]; IPO5 (BioGRID) [PMID 35831314]; IRAK1 (HPRD) [PMID 14684752]; KBTBD7 (IntAct/BioGRID) [PMID 28514442, 33961781]; KCNJ2 (IntAct) [PMID 32541000]; KCTD20 (HPRD) [PMID 14676191]; KDF1 (BioGRID) [PMID 32239614].
PRKCI interacts with KEAP1 (IntAct/BioGRID) [PMID 31980649]; KERA (IntAct/BioGRID) [PMID 28514442, 33961781]; KIF23 (BioGRID) [PMID 26344197]; KIF3A (BioGRID) [PMID 35831314]; KIF3B (BioGRID) [PMID 35831314]; KIF5B (BioGRID) [PMID 35831314]; KLC1 (BioGRID) [PMID 35831314]; KPNA2 (BioGRID) [PMID 35831314]; KRAS (BioGRID) [PMID 30442766]; LAMP1 (BioGRID) [PMID 34079125]; LLGL1 (IntAct/BioGRID) [PMID 14676191, 24366813, 26344197, 26496610, 31980649, 35271311 and 1 more]; LLGL2 (IntAct/BioGRID) [PMID 14676191, 20360068, 24366813, 26496610, 28514442, 31980649 and 3 more]; LRPPRC (BioGRID) [PMID 35831314]; LRRC17 (BioGRID) [PMID 33961781]; LRRK2 (IntAct) [PMID 31046837]; MAFB (BioGRID) [PMID 31822558]; MAGED2 (IntAct/BioGRID) [PMID 26496610]; MAP1LC3A (IntAct/BioGRID) [PMID 20562859]; MAP1LC3B (IntAct/BioGRID) [PMID 20562859, 31006538, 33545068]; MAP2K1 (HPRD) [PMID 10848576]; MAP2K5 (BioGRID/HPRD) [PMID 11158308, 12813044]; MAPT (BioGRID) [PMID 11104762]; MARCKS (BioGRID) [PMID 36736316]; MARK2 (IntAct/BioGRID) [PMID 15324659, 19615732]; MARK4 (BIND/IntAct/BioGRID/HPRD) [PMID 14676191, 26346160].
PRKCI interacts with MASTL (IntAct/BioGRID) [PMID 26496610]; MBP (BIND/BioGRID/HPRD) [PMID 10383403, 21315177]; MCM6 (BioGRID) [PMID 35831314]; MEOX2 (BioGRID) [PMID 32296183]; MFN2 (BioGRID) [PMID 32877691]; MOGS (IntAct/BioGRID) [PMID 31980649]; MRPL10 (IntAct/BioGRID) [PMID 31980649]; MRPL12 (IntAct/BioGRID) [PMID 31980649]; MRPL15 (IntAct/BioGRID) [PMID 31980649]; MRPL2 (IntAct/BioGRID) [PMID 31980649]; MRPL23 (IntAct/BioGRID) [PMID 31980649]; MRPL28 (IntAct/BioGRID) [PMID 31980649]; MRPL38 (IntAct/BioGRID) [PMID 31980649]; MRPL39 (IntAct/BioGRID) [PMID 31980649]; MRPL43 (IntAct/BioGRID) [PMID 31980649]; MRPL45 (IntAct/BioGRID) [PMID 31980649]; MRPL47 (IntAct/BioGRID) [PMID 31980649]; MRPL53 (IntAct/BioGRID) [PMID 31980649]; MRPS10 (IntAct/BioGRID) [PMID 31980649]; MRPS18A (IntAct/BioGRID) [PMID 31980649]; MRPS18C (IntAct/BioGRID) [PMID 31980649]; MRPS2 (IntAct/BioGRID) [PMID 31980649]; MRPS22 (IntAct/BioGRID) [PMID 31980649]; MRPS25 (IntAct/BioGRID) [PMID 31980649]; MRPS34 (IntAct/BioGRID) [PMID 31980649].
PRKCI interacts with MRPS35 (IntAct/BioGRID) [PMID 31980649]; MRPS9 (IntAct/BioGRID) [PMID 31980649]; MTCL1 (HPRD) [PMID 14676191]; MTMR4 (IntAct/BioGRID) [PMID 27880917]; MYBBP1A (IntAct/BioGRID/HPRD) [PMID 14676191, 31980649]; MYH9 (BioGRID) [PMID 35831314]; MYO10 (IntAct/BioGRID) [PMID 14676191]; NACC1 (IntAct/BioGRID) [PMID 32296183]; NBR1 (BioGRID) [PMID 33545068]; NCAPD2 (BioGRID) [PMID 35831314]; NDUFV3 (BioGRID) [PMID 36736316]; NFKBIA (HPRD) [PMID 10848576]; NGEF (IntAct/BioGRID) [PMID 28514442, 33961781]; NIPSNAP1 (IntAct/BioGRID) [PMID 14676191, 31980649]; NIPSNAP2 (IntAct/BioGRID) [PMID 14676191, 31980649]; NOC2L (IntAct/BioGRID) [PMID 31980649]; NPM1 (BioGRID) [PMID 23402259]; NRAS (BioGRID) [PMID 30442766]; NTRK1 (IntAct/BioGRID) [PMID 35384245]; NTRK2 (IntAct/BioGRID) [PMID 35384245]; NTRK3 (IntAct/BioGRID) [PMID 35384245]; OPTN (BioGRID) [PMID 31723608, 33545068]; PALS1 (IntAct) [PMID 15302858]; PARD3 (BIND/IntAct/BioGRID/HPRD) [PMID 12459187, 14676191, 22883624, 31980649, 34079125, 35831314]; PARD6A (BIND/IntAct/BioGRID/HPRD) [PMID 11257119, 11260256, 12813044, 14676191, 15590654, 16189514 and 6 more].
PRKCI interacts with PARD6B (BIND/IntAct/BioGRID/HPRD) [PMID 11260256, 14676191, 23439680, 23718855, 25416956, 26186194 and 7 more]; PARD6G (BIND/IntAct/BioGRID) [PMID 11260256, 14676191, 30217970, 31980649]; PAWR (BIND) [PMID 8797824]; PBK (BioGRID) [PMID 35831314]; PCM1 (BioGRID) [PMID 30217970]; PDGFD (IntAct/BioGRID) [PMID 28514442]; PDPK1 (IntAct/BioGRID/HPRD) [PMID 10764742, 31980649]; PDRG1 (HPRD) [PMID 14676191]; PIH1D1 (HPRD) [PMID 14676191]; PKHD1 (BioGRID/HPRD) [PMID 12459187, 14676191, 22883624, 31980649, 34079125, 35831314]; PLEKHA4 (BioGRID) [PMID 31091453]; PNMA1 (BIND/IntAct/BioGRID/HPRD) [PMID 14676191]; PNMA2 (HPRD) [PMID 14676191]; POLRMT (IntAct/BioGRID) [PMID 31980649]; PPM1A (BioGRID) [PMID 26344197]; PPM1B (BioGRID) [PMID 26344197]; PPP1CB (BioGRID) [PMID 35831314]; PPP2CB (BioGRID/HPRD) [PMID 14676191, 35831314]; PPP2R1A (BioGRID/HPRD) [PMID 14676191, 35831314]; PRKACB (IntAct/BioGRID) [PMID 31980649]; PRKAR1A (IntAct/BioGRID) [PMID 31980649]; PRKAR2A (BioGRID) [PMID 35831314]; PRKCZ (IntAct/BioGRID/HPRD) [PMID 14676191, 24375676, 25852190, 28514442, 29491746, 31980649 and 2 more]; PRKN (BioGRID) [PMID 35256949, 35509820]; PSMA5 (BioGRID) [PMID 35831314].
PRKCI interacts with PSMB6 (BioGRID) [PMID 35831314]; PSMC2 (BioGRID) [PMID 35831314]; PSMC5 (BioGRID) [PMID 35831314]; PSMD1 (BioGRID) [PMID 35831314]; PSMD12 (BioGRID) [PMID 35831314]; PTK2 (BioGRID) [PMID 32158232]; PXMP2 (BioGRID) [PMID 34079125]; RAB2A (HPRD) [PMID 14570876]; RAB4A (BioGRID/HPRD) [PMID 12832475]; RAC1 (IntAct/BioGRID/HPRD) [PMID 11260256, 31871319]; RAC2 (BioGRID) [PMID 31871319]; RAC3 (BioGRID) [PMID 31871319]; RAF1 (BioGRID) [PMID 36244648]; RAMP3 (HPRD) [PMID 14676191]; RAPGEF2 (IntAct/BioGRID) [PMID 14676191]; RARA (BioGRID) [PMID 23402259]; RASSF8 (IntAct/BioGRID) [PMID 26186194, 28514442, 33961781]; RBM14 (BioGRID) [PMID 30217970]; RCN2 (IntAct/BioGRID) [PMID 31980649]; RET (BioGRID) [PMID 30217970]; RHOA (BioGRID) [PMID 31871319]; RHOB (BioGRID) [PMID 31871319]; RHOC (BioGRID) [PMID 31871319]; RHOF (BioGRID) [PMID 31871319]; RHOG (BioGRID) [PMID 31871319].
PRKCI interacts with RHOH (BioGRID) [PMID 31871319]; RHOJ (IntAct/BioGRID) [PMID 26186194, 28514442, 31871319, 33961781]; RHOQ (BioGRID/HPRD) [PMID 10934474, 31871319]; RHOU (BioGRID) [PMID 31871319]; RHOV (BioGRID) [PMID 31871319]; RIPK4 (IntAct/BioGRID) [PMID 26972000]; RND1 (BioGRID) [PMID 31871319]; RND3 (BioGRID) [PMID 31871319]; RNF41 (HPRD) [PMID 14676191]; RNH1 (BioGRID) [PMID 35831314]; RPA2 (BioGRID) [PMID 30217970]; RPAP3 (HPRD) [PMID 14676191]; RPL27A (BioGRID) [PMID 33961781]; RPUSD4 (IntAct/BioGRID) [PMID 31980649]; RSL1D1 (IntAct/BioGRID) [PMID 31980649]; S100A7 (IntAct/BioGRID) [PMID 31980649]; S100A7A (IntAct/BioGRID) [PMID 31980649]; SELL (BIND) [PMID 15192100]; SFPQ (BioGRID) [PMID 20371701]; SLC25A3 (IntAct/BioGRID) [PMID 31980649]; SLC25A4 (IntAct/BioGRID) [PMID 31980649]; SLC25A5 (IntAct/BioGRID) [PMID 31980649]; SLC25A6 (IntAct/BioGRID) [PMID 31980649]; SLC35G1 (IntAct/BioGRID) [PMID 31980649]; SLC4A1AP (BioGRID) [PMID 35831314].
PRKCI interacts with SLC66A1LP (BioGRID) [PMID 33961781]; SLC7A5 (IntAct/BioGRID) [PMID 31980649]; SLX4 (IntAct) [PMID 19596235]; SMARCA4 (HPRD) [PMID 14676191]; SMC2 (BioGRID) [PMID 35831314]; SMC4 (BioGRID) [PMID 35831314]; SMG1 (BIND/BioGRID/HPRD) [PMID 8524286]; SMURF1 (BioGRID) [PMID 20804422]; SNRPD3 (BioGRID) [PMID 35831314]; SOX2 (IntAct) [PMID 24525231]; SPAG9 (BioGRID) [PMID 35831314]; SPANXN4 (BioGRID) [PMID 33961781]; SQSTM1 (BIND/IntAct/BioGRID/HPRD) [PMID 9566925, 12813044, 14676191, 16861740, 20562859, 20808283 and 9 more]; SRC (HPRD) [PMID 11713277]; SSB (IntAct/BioGRID) [PMID 26496610]; SSBP1 (IntAct/BioGRID) [PMID 31980649]; SSR1 (IntAct/BioGRID) [PMID 31980649]; ST14 (BioGRID) [PMID 33961781]; STAU1 (BioGRID) [PMID 30948266]; STK24 (BioGRID) [PMID 35831314]; SUGT1 (HPRD) [PMID 14676191]; TAF6 (BioGRID) [PMID 35831314]; TCF25 (IntAct/BioGRID) [PMID 31980649]; TIMM50 (IntAct/BioGRID) [PMID 31980649]; TIPARP (BioGRID) [PMID 35439318].
PRKCI interacts with TJP1 (BioGRID) [PMID 11257119]; TMEM160 (IntAct/BioGRID) [PMID 31980649]; TMEM17 (IntAct/BioGRID) [PMID 26638075]; TMEM208 (IntAct/BioGRID) [PMID 26496610]; TOLLIP (BioGRID) [PMID 33545068]; TP53 (BioGRID) [PMID 32807901]; TP53BP2 (BioGRID) [PMID 30389910]; TRAPPC13 (IntAct/BioGRID) [PMID 26496610]; TRIM25 (BioGRID) [PMID 29117863]; TRIM28 (BioGRID) [PMID 29955894]; TRIM67 (BioGRID) [PMID 36215168]; TRIP12 (BioGRID) [PMID 35831314]; TSC1 (HPRD) [PMID 14676191]; TSC22D1 (IntAct/BioGRID) [PMID 21900206]; TTR (IntAct/BioGRID) [PMID 21900206]; TUBB2A (IntAct/BioGRID) [PMID 31980649]; TUBB2B (IntAct/BioGRID) [PMID 31980649]; UBC (BioGRID) [PMID 28190767]; USP15 (BioGRID) [PMID 35831314]; USP20 (HPRD) [PMID 17350623]; USP21 (IntAct/BioGRID) [PMID 19615732]; USP7 (IntAct/BioGRID/HPRD) [PMID 14676191, 31980649]; USP9X (HPRD) [PMID 14676191]; VHL (BioGRID) [PMID 11574546]; WWC1 (IntAct/BioGRID) [PMID 28514442, 28720576, 33961781].
PRKCI interacts with XPO1 (BioGRID) [PMID 26673895]; YAF2 (HPRD) [PMID 11260256]; YWHAB (BioGRID) [PMID 35271311]; YWHAE (IntAct/BioGRID) [PMID 17979178, 23472066, 31980649, 35271311]; YWHAG (IntAct/BioGRID) [PMID 36931259]; YWHAH (BIND/IntAct/BioGRID/HPRD) [PMID 14676191, 17979178, 36931259]; YWHAQ (IntAct/BioGRID) [PMID 36931259]; YWHAZ (IntAct/BioGRID/HPRD) [PMID 12893243, 14676191]; ZNF609 (IntAct/BioGRID) [PMID 26496610].
PRKCI is in a complex with ARHGAP17 (CORUM) [PMID 16678097]; HOOK2 (CORUM) [PMID 27624926]; KIF3A (CORUM) [PMID 15048131]; KIF3B (CORUM) [PMID 15048131]; LLGL1 (CORUM) [PMID 12725730]; LLGL2 (CORUM) [PMID 12725730]; MAP2K5 (CORUM) [PMID 12813044]; PARD3 (IntAct/CORUM) [PMID 12725730, 14681455, 15048131, 16678097, 18005931, 27624926]; PARD3B (CORUM) [PMID 11260256]; PARD6A (IntAct/CORUM) [PMID 11260256, 14681455, 15048131, 18005931, 27624926]; PARD6B (IntAct/CORUM) [PMID 12725730, 14681455, 18005931]; PARD6G (IntAct) [PMID 14681455, 18005931]; SQSTM1 (CORUM) [PMID 12813044].